Disease: shigellosis
Species: Homo sapiens
Database: Rat Genome Database disease ontology annotations
Description: A primary bacterial infectious disease that results in infection located in epithelium of colon, has material basis in Shigella boydii, has material basis in Shigella dysenteriae, has material basis in Shigella flexneri, or has material basis in Shigella sonnei, which produce toxins that can attack the lining of the large intestine, causing swelling, ulcers on the intestinal wall, and bloody diarrhea. The bacteria are transmitted by ingestion of food and water contaminated with feces.
Identifier: DOID:12385
Synonyms: bacillary dysentery; Dysentery, Shigella dysenteriae type 1; Shiga bacillus Dysentery; Shigella boydii dysenteries; Shigella boydii Dysentery; Shigella boydii infectious disease
Parent terms: is a primary bacterial infectious disease; is a dysentery; is a colonic disease; is a Enterobacteriaceae Infections
Evidence codes: ISO sequence orthology

Genes annotated directly (5):
- IL12B (interleukin 12B): treatment, ISO PMID:30615126
- IL10 (interleukin 10): treatment, ISO PMID:30615126
- IL1B (interleukin 1 beta): treatment, ISO PMID:30615126
- EGF (epidermal growth factor): treatment, ISO PMID:30615126
- IDO1 (indoleamine 2,3-dioxygenase 1): treatment, ISO PMID:30615126
